Organism: Rattus norvegicus
Source: Gene Ontology annotations
Aspect: cellular component
Evidence codes: IBA biological aspect of ancestor; IDA direct assay; IEA electronic annotation; IMP mutant phenotype; ISO sequence orthology; ISS sequence or structural similarity

Genes annotated directly (9):
- Bag5 (BAG cochaperone 5): part of, ISS; ISO
- Casq2 (calsequestrin 2): part of, ISO
- Jph1 (junctophilin 1): part of, IEA; IBA; ISO
- Jph2 (junctophilin 2): part of, IEA; IBA; ISO
- Jph3 (junctophilin 3): part of, IEA; IBA; ISO
- Jph4 (junctophilin 4): part of, IEA; IBA
- Ryr1 (ryanodine receptor 1): part of, ISO
- Ryr3 (ryanodine receptor 3): part of, ISO
- Trdn (triadin): part of, IDA PMID:22505613; IMP PMID:22505613

GO term: junctional membrane complex
Complex formed in muscle cells between the membrane of the sarcoplasmic reticulum and invaginations of the plasma membrane (T-tubules).
Identifier: GO:0030314
Parent terms: is a protein-containing complex; part of sarcoplasm
